Relations of Homo sapiens APCDD1 in curated interaction databases, through Pathway Commons

APCDD1 interacts with HBB (IntAct/BioGRID) [PMID 28514442]; IGHA2 (IntAct) [PMID 28514442]; JCHAIN (IntAct/BioGRID) [PMID 28514442, 33961781]; LRP5 (IntAct/DIP) [PMID 20393562]; LTF (IntAct/BioGRID) [PMID 28514442]; MPO (IntAct/BioGRID) [PMID 28514442, 33961781]; PPIB (BioGRID) [PMID 28514442, 33961781]; RXRB (IntAct) [PMID 20195357]; WNT3A (IntAct/DIP) [PMID 20393562].